Organism: Homo sapiens
Source: Enrichr library Rummagene signatures
Set type: gene sets mined from supplementary tables of open-access papers
Resource: https://rummagene.com/

Labelled down (10):
TNPO2, RAN, NUTF2, PPIB, NUP155, RANBP2, PCBP1, PPIC, KPNB1, AAAS

Gene list: PMC3564263-msb201265-s7.xls-Down-regulated genes-Nuclear Transport
Study: PMC3564263
